LRRC58
Homo sapiens, miEAA, NPInter mature

microRNAs (15):
- hsa-miR-224-3p
- hsa-miR-15a-3p
- hsa-miR-875-3p
- hsa-miR-4299
- hsa-miR-34b-3p
- hsa-miR-1264
- hsa-miR-449c-3p
- hsa-miR-21-3p
- hsa-miR-196b-3p
- hsa-miR-629-3p
- hsa-miR-4307
- hsa-miR-196a-3p
- hsa-miR-376c-3p
- hsa-miR-4328
- hsa-miR-2116-3p
